GO term: high-affinity L-arginine transmembrane transporter activity
Species: Caenorhabditis elegans
Database: Gene Ontology annotations
Description: Enables the transfer of arginine from one side of a membrane to the other. In high-affinity transport the transporter is able to bind the solute even if it is only present at very low concentrations.
Identifier: GO:0005289
Synonyms: high affinity arginine transmembrane transporter activity; high-affinity arginine transmembrane transporter activity
Parent terms: is a high-affinity basic amino acid transmembrane transporter activity; is a L-arginine transmembrane transporter activity
Aspect: molecular function
Evidence codes: IBA biological aspect of ancestor

Genes annotated directly (1):
- slc-25A29 (Mitochondrial carnitine/acylcarnitine carrier protein CACL): enables, IBA
